Gene set: protein methyltransferase activity (GO:0008276)
Species: Caenorhabditis elegans
Database: WormEnrichr library GO Molecular Function GeneRIF
Set type: genes linked to the term through PubMed papers that mention both

Genes (21):
- ash-2 (B30.2/SPRY domain-containing protein;Set1/Ash2 histone methyltransferase complex subunit ash-2)
- pgl-1 (Guanyl-specific ribonuclease pgl-1)
- prmt-7 (Protein arginine N-methyltransferase 7)
- sepa-1 (Protein sepa-1)
- daf-16 (Forkhead box protein O)
- mes-4 (Histone-lysine N-methyltransferase mes-4)
- prmt-9 (PRotein arginine MethylTransferase)
- strm-1 (Sterol 4-C-methyltransferase strm-1)
- prmt-5 (Protein arginine N-methyltransferase 5)
- morc-1 (ATPase morc-1)
- pmt-1 (Phosphoethanolamine N-methyltransferase 1)
- mes-2 (Histone-lysine N-methyltransferase mes-2)
- met-1 (Histone-lysine N-methyltransferase)
- dpy-21 (Lysine-specific demethylase 9)
- dpy-30 (Dosage compensation protein dpy-30)
- pcm-1 (Protein-L-isoaspartate O-methyltransferase)
- set-1 (Histone-lysine N-methyltransferase set-1;SET domain-containing protein)
- pgl-3 (Guanyl-specific ribonuclease pgl-3)
- set-2 (Histone-lysine N-methyltransferase set-2)
- hen-1 (HEsitatioN behavior)
- hpl-1 (Chromobox protein homolog hpl-1)
